Organism: Mus musculus
Source: Mouse Genome Informatics, Mammalian Phenotype annotations of single-gene genotypes

Genes whose perturbation gives this phenotype (2):
- Axin1 (axin 1): Axin1<Fu>/Axin1<+> PMID:13340237; Axin1<Fu>/Axin1<Fu> PMID:13340237
- Gt(ROSA)26Sor (gene trap ROSA 26, Philippe Soriano): Gt(ROSA)26Sor<tm3(tetO-EGFP,-RNAi:T)Bgh>/Gt(ROSA)26Sor PMID:22995555

Phenotype: rectal atresia
congenital absence, closure, or constriction of the lumen of the terminal portion of the intestinal tube adjacent to the anus, leading to abdominal distention after birth
Identifier: MP:0011775
Synonyms: atresia recti; imperforate rectum; rectum atresia
Parent terms: is a abnormal rectum morphology
